# plus-end specific microtubule depolymerization

Organism: Rattus norvegicus
Source: Gene Ontology annotations
Aspect: biological process
Evidence codes: IEA electronic annotation; ISO sequence orthology

The removal of tubulin heterodimers from the plus end of a microtubule.

Genes annotated directly (1):
- Kif19 (kinesin family member 19): involved in, IEA; ISO

Identifier: GO:0070462
Parent terms: is a microtubule depolymerization
